Organism: Homo sapiens
Source: Probes & Drugs

Targets (4):
- ST14 (ST14 transmembrane serine protease matriptase): biochemical pActivity 6.27
- ACR (acrosin): biochemical pActivity 5.77
- PLAU (plasminogen activator, urokinase): biochemical pActivity 5.8
- F2 (coagulation factor II, thrombin): biochemical pActivity 6.02

Compound: DIBROMPROPAMIDINE
